Organism: Homo sapiens
Source: Harmonizome dataset GeneSigDB Published Gene Signatures
Set type: PubMedID
Association: gene-PubMedID associations by PubMedID of publication reporting gene signature
Measurement: association by data aggregation

Genes (58):
- BIRC5 (baculoviral IAP repeat containing 5)
- BUB1 (BUB1 mitotic checkpoint serine/threonine kinase)
- CALB1 (calbindin 1)
- CCNA2 (cyclin A2)
- CCNB1 (cyclin B1)
- CDC20 (cell division cycle 20)
- CDC25A (cell division cycle 25A)
- CDC25C (cell division cycle 25C)
- CDC45 (cell division cycle 45)
- CDC6 (cell division cycle 6)
- CDK1 (cyclin dependent kinase 1)
- CDKN2C (cyclin dependent kinase inhibitor 2C)
- CHAF1A (chromatin assembly factor 1 subunit A)
- CHEK1 (checkpoint kinase 1)
- CSE1L (chromosome segregation 1 like)
- CUL2 (cullin 2)
- DTYMK (deoxythymidylate kinase)
- GINS2 (GINS complex subunit 2)
- GTSE1 (G2 and S-phase expressed 1)
- HMGB1 (high mobility group box 1)
- IGFBP4 (insulin like growth factor binding protein 4)
- ILF3 (interleukin enhancer binding factor 3)
- KIF11 (kinesin family member 11)
- KIF15 (kinesin family member 15)
- KIF20B (kinesin family member 20B)
- KIF2C (kinesin family member 2C)
- MAD2L1 (mitotic arrest deficient 2 like 1)
- MCM4 (minichromosome maintenance complex component 4)
- MCM5 (minichromosome maintenance complex component 5)
- MCM6 (minichromosome maintenance complex component 6)
- MKI67 (marker of proliferation Ki-67)
- MPHOSPH9 (M-phase phosphoprotein 9)
- NCAPD2 (non-SMC condensin I complex subunit D2)
- NCAPG (non-SMC condensin I complex subunit G)
- NDC80 (NDC80 kinetochore complex component)
- NEK2 (NIMA related kinase 2)
- NUF2 (NUF2 component of NDC80 kinetochore complex)
- ORC5 (origin recognition complex subunit 5)
- PBRM1 (polybromo 1)
- PLK1 (polo like kinase 1)
- PLK4 (polo like kinase 4)
- POLE3 (DNA polymerase epsilon 3, accessory subunit)
- PRIM2 (DNA primase subunit 2)
- PTHLH (parathyroid hormone like hormone)
- RAN (RAN, member RAS oncogene family)
- RBM14 (RNA binding motif protein 14)
- RCC1 (regulator of chromosome condensation 1)
- RFC3 (replication factor C subunit 3)
- RFC5 (replication factor C subunit 5)
- RFT1 (RFT1 glycolipid translocator homolog)
- SKP2 (S-phase kinase associated protein 2)
- SMC2 (structural maintenance of chromosomes 2)
- SMC3 (structural maintenance of chromosomes 3)
- STAG1 (STAG1 cohesin complex component)
- TFAM (transcription factor A, mitochondrial)
- TFDP1 (transcription factor Dp-1)
- WT1 (WT1 transcription factor)
- YEATS4 (YEATS domain containing 4)

Gene list: 16357169-SuppTable4
Study: PMID:16357169
Link: http://genesigdb.org/genesigdb/signaturedetail.jsp?signatureId=16357169-SuppTable4
